Organism: Arabidopsis thaliana
Source: Gene Ontology annotations
Aspect: molecular function
Evidence codes: EXP inferred from experiment; IEA electronic annotation

Genes annotated directly (1):
- JMJD5 (2-oxoglutarate (2OG) and Fe(II)-dependent oxygenase superfamily protein): enables, EXP PMID:25132385; IEA

GO term: histone H3K36me/H3K36me2 demethylase activity
Catalysis of the removal of a methyl group from a di- or a monomethyl-lysine residue at position 36 of the histone H3 protein. This is a dioxygenase reaction that is dependent on Fe(II) and 2-oxoglutarate.
Identifier: GO:0140680
Synonyms: histone H3-di/monomethyl-lysine-36 demethylase activity
Parent terms: is a histone H3K36 demethylase activity
